Organism: Macaca mulatta
Source: Gene Ontology annotations
Aspect: biological process
Evidence codes: IEA electronic annotation

Genes annotated directly (1):
- PTGS2 (prostaglandin-endoperoxide synthase 2): involved in, IEA

GO term: cellular response to non-ionic osmotic stress
Any process that results in a change in state or activity of a cell (in terms of movement, secretion, enzyme production, gene expression, etc.) as a result of a stimulus indicating an increase or decrease in the concentration of non-ionic solutes (e.g. mannitol, sorbitol) in the environment.
Identifier: GO:0071471
Parent terms: is a response to non-ionic osmotic stress; is a cellular response to osmotic stress
